aldosterone biosynthetic process
Homo sapiens, Gene Ontology annotations

The chemical reactions and pathways resulting in the formation of aldosterone, a corticosteroid hormone that is produced by the zona glomerulosa of the adrenal cortex and regulates salt (sodium and potassium) and water balance.

Identifier: GO:0032342
Parent terms: is a C21-steroid hormone biosynthetic process; is a mineralocorticoid biosynthetic process; is a aldosterone metabolic process; is a primary alcohol biosynthetic process; is a ketone biosynthetic process; is a aldehyde biosynthetic process; is a olefinic compound biosynthetic process
Aspect: biological process
Evidence codes: IBA biological aspect of ancestor; IDA direct assay; IEA electronic annotation; IMP mutant phenotype

Genes annotated directly (3):
- CYP11B1 (cytochrome P450 family 11 subfamily B member 1): involved in, IMP PMID:19342457; IDA PMID:2256920; IBA; IEA
- CACNA1H (calcium voltage-gated channel subunit alpha1 H): involved in, IMP PMID:19342457
- CYP11B2 (cytochrome P450 family 11 subfamily B member 2): involved in, IDA PMID:1741400; IMP PMID:19342457; IDA PMID:2256920; IDA PMID:23322723; 2 more
